telomere maintenance
Bos taurus, Gene Ontology annotations

Any process that contributes to the maintenance of proper telomeric length and structure by affecting and monitoring the activity of telomeric proteins, the length of telomeric DNA and the replication and repair of the DNA. These processes includes those that shorten, lengthen, replicate and repair the telomeric DNA sequences.

Identifier: GO:0000723
Parent terms: is a DNA metabolic process; is a telomere organization
Child terms with annotated genes: telomere maintenance via recombination (9); telomere maintenance via telomere lengthening (16); telomere capping (9); telomeric loop formation (2); telomere maintenance via semi-conservative replication (3); telomere maintenance in response to DNA damage (9); telomeric loop disassembly (7); telomere maintenance via telomere trimming (5)
Aspect: biological process
Evidence codes: IBA biological aspect of ancestor; IEA electronic annotation; ISS sequence or structural similarity

Genes annotated directly (7):
- FBXO4 (F-box protein 4): involved in, ISS
- RAD51D (RAD51 paralog D): involved in, ISS; IBA; IEA
- RIF1 (replication timing regulatory factor 1): involved in, IBA; IEA
- RTEL1 (regulator of telomere elongation helicase 1): involved in, IEA; ISS
- STN1 (STN1 subunit of CST complex): involved in, ISS
- XRCC6 (X-ray repair cross complementing 6): involved in, IEA; IBA
- ZNF365 (zinc finger protein 365): involved in, IBA; IEA

Genes annotated directly: involved in, IEA (29):
ACD ACTL6A APEX1 BLM CTC1 DCLRE1B DNA2 DSP EME2 ERCC1 ERCC4 INO80C MUS81 NBN NFRKB PIF1 POT1 RAD50 RECQL4 RUVBL1 RUVBL2 TERF1 TERF2 TERF2IP TERT
TFPT WRN XRCC5 YY1

Genes annotated directly: involved in, IBA (4):
- ATR (ATR serine/threonine kinase)
- ATM (ATM serine/threonine kinase)
- PRKDC (protein kinase, DNA-activated, catalytic subunit)
- LRRC34 (leucine rich repeat containing 34)

Further genes annotated to more specific terms (17):
- PTGES3 (prostaglandin E synthase 3)
- GAR1 (GAR1 ribonucleoprotein)
- HMBOX1 (homeobox containing 1)
- RAD51 (RAD51 recombinase)
- SLX1A (structure-specific endonuclease subunit SLX1A)
- CDK2 (cyclin dependent kinase 2)
- XRCC3 (X-ray repair cross complementing 3)
- TINF2 (TERF1 interacting nuclear factor 2)
- SLX4 (SLX4 structure-specific endonuclease subunit)
- RAD51C (RAD51 paralog C)
- TEP1 (telomerase associated protein 1)
- PPP1CA (protein phosphatase 1 catalytic subunit alpha)
- NHP2 (NHP2 ribonucleoprotein)
- PCNA (proliferating cell nuclear antigen)
- WRAP53 (WD repeat containing antisense to TP53)
- BRCA2 (BRCA2 DNA repair associated)
- NSMCE2 (NSE2 (MMS21) homolog, SMC5-SMC6 complex SUMO ligase)
